Gene list: Basal Cell Of Epidermis Skin CL:0002187
Species: Mus musculus
Database: Enrichr library Tabula Muris
Set type: marker genes of a cell type
Resource: https://tabula-muris.ds.czbiohub.org/

Genes (88):
Plbd1, Thbs2, Thy1, Serpinb7, Itga6, Prickle1, Apcdd1, Ipmk, Lrp4, Chl1, Arhgap25, Ly6d, Trim47, Wnt3, Ascl2, Tfap2c, Mapkbp1, Gdpd2, Sema3c, Card10, Slc2a12, Sox6, Tacstd2, Dll1, Chit1,
Dlk2, Ifngr1, Slc22a4, Cdh4, Antxr1, Klf5, Tnfrsf19, Sema3d, Fcgbp, Il1rn, Wnt16, Coxfa4l2, Tnfaip3, Serpinb2, Cpxm2, Adam8, Bhlhe40, Gna14, Il20ra, Adamts14, Oat, Ppp2r2c, Fbxo32, Slc16a3, Smoc2,
Bmp4, Hlf, Bmp3, Il22ra2, Wee1, Sox15, Ngfr, Fzd10, Slc4a8, Herpud1, Slc6a4, Ikzf2, Ifitm3, Tnxb, Arhgdib, Exph5, Foxq1, Phldb2, Krt14, Wnt10a, Il33, Gpt, Clca2, Htra1, Scin,
Zdhhc24, Man1c1, Mgll, Wnt3a, Col23a1, Ptpn14, Cux1, Gnai1, Il1r2, Cd55, Ccnd2, Glul, Slc24a3
